Organism: Caenorhabditis elegans
Source: WormBase anatomy annotations

Genes expressed here (1):
- mab-5 (Homeobox protein mab-5): WBPaper00001798

Structure: P10.paa
post-embryonic cell of pedigree P10.paa
Identifier: WBbt:0007216
Parent terms: is a post-embryonic cell
